Organism: Canis lupus familiaris
Source: Gene Ontology annotations
Aspect: biological process
Evidence codes: IBA biological aspect of ancestor; IEA electronic annotation

Genes annotated directly: involved in, IEA (9):
CFAP53, CITED2, CNOT3, DAW1, DNAI1, FOXJ1, MMP21, PIERCE2, PKD2

Genes annotated directly: involved in, IBA; IEA (4):
DNAAF19, DNAAF4, LOC609557, NPHP3

Genes annotated directly: involved in, IBA (4):
CRIPTO, DNAAF1, LOC111092907, NEK8

Further genes annotated to more specific terms (25):
- ASB2 (ankyrin repeat and SOCS box containing 2)
- CCDC39 (coiled-coil domain 39 molecular ruler complex subunit)
- CCDC40 (coiled-coil domain 40 molecular ruler complex subunit)
- CER1 (cerberus 1, DAN family BMP antagonist)
- CFAP52 (cilia and flagella associated protein 52)
- DAND5 (DAN domain BMP antagonist family member 5)
- DNAAF11 (dynein axonemal assembly factor 11)
- DVL1 (dishevelled segment polarity protein 1)
- DVL2 (dishevelled segment polarity protein 2)
- ENG (endoglin)
- ENKUR (enkurin, TRPC channel interacting protein)
- FOXH1 (forkhead box H1)
- GATA4 (GATA binding protein 4)
- IHH (Indian hedgehog signaling molecule)
- LOC119868745 (oral-facial-digital syndrome 1 protein-like)
- LOC609612 (folate receptor alpha)
- MESP1 (mesoderm posterior bHLH transcription factor 1)
- NOTCH1 (notch receptor 1)
- NOTCH2 (notch receptor 2)
- ODAD4 (outer dynein arm docking complex subunit 4)
- OFD1 (OFD1 centriole and centriolar satellite protein)
- SMO (smoothened, frizzled class receptor)
- TBX2 (T-box transcription factor 2)
- TBX20 (T-box transcription factor 20)
- TGFBR2 (transforming growth factor beta receptor 2)

GO term: determination of left/right symmetry
The establishment of an organism's body plan or part of an organism with respect to the left and right halves. The pattern can either be symmetric, such that the halves are mirror images, or asymmetric where the pattern deviates from this symmetry.
Identifier: GO:0007368
Synonyms: determination of left/right asymmetry
Parent terms: is a determination of bilateral symmetry; part of left/right pattern formation
Child terms with annotated genes: detection of nodal flow (1); determination of left/right asymmetry in lateral mesoderm (3); determination of pancreatic left/right asymmetry (3); epithelial cilium movement involved in determination of left/right asymmetry (6); determination of heart left/right asymmetry (23); establishment of left/right asymmetry (2); determination of digestive tract left/right asymmetry (4); determination of liver left/right asymmetry (4)
